Set: Horsepox virus HSPV079 (Peptidase_M44)
Species: Homo sapiens
Database: Enrichr library Virus-Host PPI P-HIPSTer 2020
Set type: human proteins that interact, or are predicted to interact, with a virus or viral protein
Resource: http://phipster.org/

Genes (21):
ATM, BRCA1, CAND1, CDK2, CSNK2A1, ELAVL1, ESR1, GRB2, GSK3B, SFN, SRC, STAT1, STAT3, TRIB3, UQCRC1, YWHAB, YWHAE, YWHAG, YWHAH, YWHAQ, YWHAZ
